Gene group: Pppde deubiquitinases (PPPDE)
Species: Drosophila melanogaster
Database: FlyBase gene groups
Identifier: FBgg0001451
Parent terms: subgroup of Cysteine-type deubiquitinases (CYS-DUB)

Members (2):
- CG12231 (uncharacterized protein)
- CG7222 (uncharacterized protein)
